# cell population proliferation

Organism: Arabidopsis thaliana
Source: Gene Ontology annotations
Aspect: biological process
Evidence codes: IEA electronic annotation; IGI genetic interaction; IMP mutant phenotype

The multiplication or reproduction of cells, resulting in the expansion of a cell population.

Genes annotated directly (4):
- AT4G19045 (Mob1/phocein family protein): acts upstream of or within, IGI with MOB1-like PMID:31862839 | involved in, IEA
- BBM (Integrase-type DNA-binding superfamily protein): involved in, IMP PMID:25564655
- MOB1-like (Mob1/phocein family protein): acts upstream of or within, IGI with AT4G19045 PMID:31862839 | involved in, IEA
- NAP1;1 (nucleosome assembly protein1;1): involved in, IMP PMID:17041028

Genes annotated directly: involved in, IEA (8):
AT2G22942, AT5G20440, PSK1, PSK2, PSK3, PSK4, PSK5, PSK6

Further genes annotated to more specific terms (1):
- MYB56 (myb domain protein 56)

Identifier: GO:0008283
Parent terms: is a cellular process
Child terms with annotated genes: epithelial cell proliferation (1)
